Relations of Homo sapiens SLFN14 in curated interaction databases, through Pathway Commons

SLFN14 interacts with S100A10 (IntAct/BioGRID) [PMID 30021884].